# gga-miR-200b-5p

Organism: Gallus gallus
Source: miRDB v6.0
Method: targets predicted by MirTarget, scored from 50 to 100; a score above 80 is most likely real

Predicted targets, score 80 to 90 (40):
- ANO6 (anoctamin 6)
- ARMC2 (armadillo repeat containing 2)
- ARSK (arylsulfatase family member K)
- ATF7IP (activating transcription factor 7 interacting protein)
- B3GNT5 (UDP-GlcNAc:betaGal beta-1,3-N-acetylglucosaminyltransferase 5)
- C15ORF40 (C15ORF40 homolog)
- CASP8 (caspase 8)
- CCDC6 (coiled-coil domain containing 6)
- CCNA2 (cyclin A2)
- CDH9 (cadherin 9)
- CTNNB1 (catenin beta 1)
- DACH1 (dachshund family transcription factor 1)
- DKK3 (dickkopf WNT signaling pathway inhibitor 3)
- DRD3 (dopamine receptor D3)
- ERI1 (exoribonuclease 1)
- FBXL21 (F-box and leucine rich repeat protein 21)
- FBXL4 (F-box and leucine rich repeat protein 4)
- GARNL3 (GTPase activating Rap/RanGAP domain like 3)
- GUSB (glucuronidase beta)
- HACD3 (3-hydroxyacyl-CoA dehydratase 3)
- HS6ST3 (heparan sulfate 6-O-sulfotransferase 3)
- KIAA0319 (KIAA0319)
- LPIN1 (lipin 1)
- LYG3 (lysozyme g3)
- MBNL1 (muscleblind like splicing regulator 1)
- NF1 (neurofibromin 1)
- PPM1L (protein phosphatase, Mg2+/Mn2+ dependent 1L)
- PPP1R36 (protein phosphatase 1 regulatory subunit 36)
- PRR16 (proline rich 16)
- PTAR1 (protein prenyltransferase alpha subunit repeat containing 1)
- PTGFRN (prostaglandin F2 receptor inhibitor)
- RAB12 (RAB12, member RAS oncogene family)
- RFESD (Rieske Fe-S domain containing)
- RGS12 (regulator of G-protein signaling 12)
- SLC38A6 (solute carrier family 38 member 6)
- SNX24 (sorting nexin 24)
- SNX29 (sorting nexin 29)
- STX2 (syntaxin 2)
- TMEM55A (transmembrane protein 55A)
- ZC3H12D (zinc finger CCCH-type containing 12D)

Predicted targets, score 90 to 100 (13):
- PTPRR (protein tyrosine phosphatase, receptor type R)
- PAFAH1B1 (platelet activating factor acetylhydrolase 1b regulatory subunit 1)
- SIX5 (SIX homeobox 5)
- LOC427545 (histamine H3 receptor)
- CCNK (cyclin K)
- TWF1 (twinfilin actin binding protein 1)
- OSBPL3 (oxysterol binding protein like 3)
- PIGB (phosphatidylinositol glycan anchor biosynthesis class B)
- GK2 (glycerol kinase 2)
- AFF3 (AF4/FMR2 family member 3)
- ACBD7 (acyl-CoA binding domain containing 7)
- NUCB2 (nucleobindin 2)
- RELL1 (RELT like 1)

Transcript models since retired from RefSeq, score 80 or more (43):
XM_015281171 XM_015292027 XM_001231540 XM_015278008 XM_015284948 XM_015276090 XM_004937725 XM_015282211 XM_429808 XM_015290597 XM_015294302 XM_015278509 XM_004937722 XM_015276092 XM_015280793 XM_418499 XM_015275156 XM_015288813 XM_004941066 XM_015288805 XM_015281831 XM_004937731 XM_004945080 XM_004938794 XM_015277235
XM_015296671 XM_015281155 XM_015281161 XM_015291415 XM_015288794 XM_001233571 XM_015281833 XM_015275154 XM_015287468 XM_004937723 XM_015291416 XM_015288799 XM_015284958 XM_015281838 XM_015281832 XM_015281836 XM_015284968 XM_015286457
